# integral component of postsynaptic density membrane

Organism: Homo sapiens
Source: Harmonizome dataset SynGO Synaptic Gene Annotations
Set type: biological term
Association: gene-biological terms associations from curated gene annotations
Measurement: association by literature curation

Genes (113):
ADAM22 ADCY1 ADGRB3 ADRA2A ADRA2C ASIC1 ASIC2 ATP2B2 CACNG2 CACNG3 CACNG4 CACNG7 CACNG8 CELSR3 CHRM1 CHRM3 CHRM4 CHRNA7 CLSTN1 CLSTN2 CLSTN3 CNIH4 CRHR1 CSMD2 DCC
DRD3 DRD5 EFNB2 EFNB3 ELFN1 ELFN2 EPHA7 ERBB4 GPR158 GRIA1 GRIA2 GRIA3 GRIA4 GRID1 GRID2 GRIK3 GRIK5 GRIN1 GRIN2A GRIN2B GRIN2C GRIN2D GRIN3A GRIN3B GRM1
GSG1L IGSF11 IGSF9 IL1RAPL1 ITGA8 KCNAB2 KCNH1 KCNT1 LRFN1 LRFN2 LRFN3 LRFN4 LRFN5 LRP1 LRP8 LRRC4 LRRC4B LRRC4C LRRC7 LRRTM2 LRRTM3 LRRTM4 NECTIN3 NEO1 NETO1
NETO2 NLGN4X NOTCH1 NOTCH2 NPTN NRCAM NRG1 NSG2 OPRD1 P2RX2 P2RX4 PLPPR4 PRRT1 PTPRF PTPRO PTPRT PTPRZ1 ROBO2 RTN4 RYK SCN8A SEMA4B SEMA4C SEMA4F SHISA6
SHISA9 SLC16A7 SLC30A1 SLITRK1 SLITRK3 SLITRK5 SORCS3 STX1A SYNDIG1 TMEM108 TMEM240 VANGL2 VDAC1
